# potassium ion export across plasma membrane (GO:0097623)

Organism: Mus musculus
Source: miEAA, GO Annotations indirect mature

microRNAs (12):
mmu-miR-466q, mmu-miR-301b-3p, mmu-miR-365-3p, mmu-miR-466f-3p, mmu-miR-3110-3p, mmu-miR-34b-5p, mmu-miR-136-5p, mmu-miR-1199-5p, mmu-miR-467f, mmu-miR-181a-5p, mmu-miR-669c-3p, mmu-miR-124-3p
